Organism: Homo sapiens
Source: Enrichr library Rare Diseases AutoRIF ARCHS4 Predictions
Set type: genes associated with a disease
Resource: https://amp.pharm.mssm.edu/geneshot/

Genes (200):
NLGN2, ARHGEF11, CSNK1E, CD276, MAP4, KIRREL1, GALNT2, TMEM184B, DDR1, MTCL2, MYH9, CTIF, DAG1, PODXL2, BCAR1, CTNND1, CTNNA1, SCAF1, GTF3C1, PRKCSH, CALM3, ABL1, L1CAM, GANAB, MINK1,
AGAP1, DGCR2, LRP1, PFKP, USP22, FSCN1, ABCA2, DIRAS1, USP5, ABR, ARHGEF17, ATP13A2, KDM5C, TNPO2, NACC1, CENPB, ACTN1, YWHAG, ACTN4, TBC1D9B, PRR12, ATXN7L3, PKM, ERF, MLLT1,
ARHGAP35, DBN1, GNB2, PLXNB2, NDST1, PTPRS, AFAP1, HDLBP, PTPN11, CIC, ZC3H7B, SMG5, MEGF8, DLG4, TSPAN9, PRRC2B, SPTAN1, NCOR2, PTPN23, ECE1, EIF4G1, KIF1A, ADGRB2, MYO1C, SKI,
ACAP3, FKBP10, ADGRL1, ADAM9, RAB11FIP5, PIP5K1C, DVL3, UBA1, KHSRP, AP2B1, EPB41L1, ADD1, ARF3, AGRN, TPM4, MTCH1, INPPL1, PTPA, KLC2, BLTP2, MPRIP, U2AF2, PCNX3, SELENON, TNRC18,
IRS1, ARHGAP23, DAPK3, GNB1, B4GALNT4, RUSC2, STRN4, LAMC1, PYGB, LAMB2, CUEDC1, GPC1, NISCH, NOMO1, VAT1, NIBAN2, TMEM63B, APP, ATP9A, FAM168B, AKT1, MTSS2, SREBF2, KIF3C, NACC2,
TOM1L2, DAB2IP, CDC42BPB, UPF1, SCRN1, LLGL1, CNTNAP1, DYNLL2, CHPF, SORT1, GPR107, PRPF8, SPTBN1, TAOK2, SCRIB, CHD3, CNOT12, PHRF1, SEC61A1, RTN4, PRRC2A, RAI1, CDK16, ADCY6, DYNC1H1,
FBXL19, GNAS, GBF1, AP3D1, NDFIP1, PLXNA1, FAM168A, PIK3R2, AP2M1, TRIO, TIMP2, TTYH3, KLC1, NCS1, CLSTN3, AGAP3, RANGAP1, MGAT4B, INF2, CLPTM1, NUMA1, LMTK3, KIF1B, BAG6, ATRN,
DCTN1, CEP170B, VAV2, GNL1, PKD1, PTMS, SLC4A2, MRC2, ANKRD52, LSS, MAP7D1, EXOC7, GDI1, DNAJC5, LARP1, TMEM132A, LMNB2, SBF1, SLC39A7, ARHGAP21, NFE2L1, CLIP2, INTS1, ATN1, SPTBN2

Set: Partial lissencephaly
